TG(18:1(11Z)/22:6(4Z,7Z,10Z,13Z,16Z,19Z)/22:6(4Z,7Z,10Z,13Z,16Z,19Z))
Homo sapiens, Harmonizome dataset HMDB Metabolites of Enzymes

Link: http://www.hmdb.ca/metabolites/HMDB49679
Set type: metabolite
Association: protein-metabolite associations by manual literature curation
Measurement: association by literature curation

Genes (34):
CES1 MOGAT1 APOC3 LIPC SLC27A1 CPT1A APOB APOA1 MTTP APOE LIPG LIPE PNPLA4 APOA4 DGAT2 MOGAT2 PLB1 CPT2 MOGAT3 MGLL LIPF CEL PNPLA3 APOA5 LIPA
PNLIPRP1 LPL CD36 P4HB DGAT1 PNLIPRP2 CETP PNLIP CPT1B
